Organism: Caenorhabditis elegans
Source: Gene Ontology annotations
Aspect: molecular function
Evidence codes: IBA biological aspect of ancestor; IEA electronic annotation

Genes annotated directly (3):
- dsc-4: enables, IEA
- vps-13A (Vacuolar protein sorting-associated protein 13): enables, IBA
- vps-13D (Ricin B-type lectin domain-containing protein): enables, IBA

Further genes annotated to more specific terms (5):
tag-296, K08E4.2, prel-3, prel-1, Y82E9BR.14

GO term: phospholipid transfer activity
Removes a phospholipid from a membrane or a monolayer lipid particle, transports it through the aqueous phase while protected in a hydrophobic pocket, and brings it to an acceptor membrane or lipid particle.
Identifier: GO:0120014
Synonyms: phospholipid carrier activity
Parent terms: is a lipid transfer activity
Child terms with annotated genes: ceramide 1-phosphate transfer activity (3); phosphatidic acid transfer activity (2)
